GO term: nuclear polyadenylation-dependent ncRNA catabolic process
Species: Candida parapsilosis CDC317
Database: Gene Ontology annotations
Description: The chemical reactions and pathways occurring in the nucleus and resulting in the breakdown of a noncoding RNA (ncRNA) molecule, initiated by the enzymatic addition of a sequence of adenylyl residues (polyadenylation) at the 3' end the target ncRNA.
Identifier: GO:0071046
Parent terms: is a nuclear RNA surveillance
Aspect: biological process
Evidence codes: IEA electronic annotation

Genes annotated directly (1):
- RRP6 (exosome nuclease subunit): acts upstream of or within, IEA
